Disease: congenital bile acid synthesis defect 6
Species: Xenopus laevis
Database: Alliance of Genome Resources disease annotations
Description: A congenital bile acid synthesis defect characterized by increased liver enzymes, decreased cholesterol, and increased serum and urine levels of bile acid intermediates that has material basis in homozygous mutation in the ACOX2 gene on chromosome 3p14.
Identifier: DOID:0111067
Synonyms: CBAS6
Parent terms: is a congenital bile acid synthesis defect
Evidence codes: IEA electronic annotation

Associated genes (1):
- acox2.L (acyl-CoA oxidase 2, branched chain L homeolog): implicated via orthology, IEA based on ACOX2 (Hsa)
